Organism: Mus musculus
Source: Enrichr library ChEA 2022
Set type: target genes near binding peaks of a transcription factor in ChIP experiments
Resource: https://maayanlab.cloud/chea3/

Genes (1520):
Aaas, Aamp, Abca7, Abcb11, Abhd2, Abhd3, Abr, Abtb2, Acacb, Acap1, Acbd3, Acly, Acot11, Acot8, Actb, Actl6b, Actr2, Acvrl1, Acyp1, Acyp2, Adam17, Adam21, Adamts4, Adat3, Adck2,
Adh4, Adipoq, Adipor1, Adora2a, Adra2a, Adsl, Aff3, Aftph, Ager, Agpat3, Ahcyl2, Prg3, Aip, Ak5, Akap10, Akap7, Akirin1, Akt3, Aldh18a1, Aldh7a1, Aldoc, Alg12, Alg3, Amigo2, Amt,
Amz1, Amz2, Ankfy1, Ankrd10, Ankrd13d, Ankrd48, Ankrd52, Ankrd53, Ankrd54, Anks3, Anp32e, Anxa6, Anxa9, Ap1b1, Ap1m2, Ap1s1, Ap2b1, Ap3d1, Ap4e1, Apba3, Apbb1ip, Hap1, Apoa1, Apobec4, Apof,
Aqp9, Arap2, Arhgap18, Arhgap9, Arhgdia, Arhgef2, Arid2, Arid3a, Arl2, Armc6, Armc9, Asap1, Asb13, Asb16, Asb17, Asb3, Asb8, Ascc2, Ascl4, Asf1a, Asxl1, Asxl2, Atad2, Atad5, Atf4,
Atf6, Atf6b, Atg10, Atg16l1, Atg2a, Atox1, Atp13a2, Atp2a3, Atp2b1, Atp6v0e2, Atp6v1g2, Atp6v1h, Atp8b1, Aurkb, Avpr1b, B3gnt2, B3gnt4, B3gnt5, B4galt3, B4galt7, Bag1, Baiap2, Bambi, Banf2, Banp,
Batf3, Bbox1, Bbs7, Bbs9, Bcas3, Bcdin3d, Bcl11a, Bcl11b, Bcl2l10, Bcl2l13, Bcr, Bcs1l, Bhlha9, Bhlhe23, Bid, Birc2, Blnk, Blvra, Bok, Bop1, Brd1, Brip1, Brms1, Bsg, Btn1a1,
Btn2a2, Bub1b, C1d, C1galt1, C1qbp, C2cd2l, Cabin1, Cables1, Cacna1h, Cacna1i, Cacna1s, Cacnb3, Cacng2, Cacybp, Cadps, Calcb, Calcoco1, Calhm1, Camk1, Camk4, Camkk2, Camkv, Capn7, Capza2, Cpb2,
Card6, Casp9, Casq1, Casz1, Cbfa2t2, Cbfa2t3, Cbx4, Cbx5, Cbx6, Cbx7, Ccdc117, Ccdc134, Ccdc87, Ccdc88a, Ccdc88c, Ccin, Ccl26, Ccl3, Ccl4, Cct4, Cd14, Cd164, Cd244a, Cd28, Cd302,
Cd320, Cd44, Cd68, Cd7, Cd9, Cd93, Cdc123, Cdc37, Cdc42ep1, Cdc42se2, Cdc6, Cdca2, Cdca5, Cdh17, Cdh23, Cdk5r1, Cdk6, Cdnf, Cela3b, Celf5, Cep68, Cflar, Chad, Chchd5, Chchd7,
Chd3, Chia1, Chka, Chmp4b, Chrac1, Chrm4, Chrnb1, Chrne, Chst12, Chst3, Chst4, Cideb, Cimap1d, Cinp, Cirbp, Ciz1, Ckb, Clasp1, Clcf1, Cldn19, Cldn7, Clec10a, Cln8, Clpx, Cltb,
Cltc, Cmklr1, Cmtm7, Cnbp, Cnn1, Cnot8, Cnr2, Cnrip1, Cog1, Cog5, Col10a1, Col1a1, Col27a1, Col7a1, Commd1, Commd5, Commd6, Cops3, Coro1b, Coro6, Cox10, Cox4i1, Cox6a1, Cpeb4, Cpm,
Cpne7, Cpsf4l, Cpt1b, Cradd, Crb1, Creb3l4, Crem, Crlf3, Crygc, Crygd, Crygn, Cs, Csf2rb, Csf3r, Csnk1g2, Csnk1g3, Csnk2a1, Csrp1, Ctnnbip1, Ctns, Cuedc1, Cwf19l2, Cx3cr1, Cxcr4, Cxcr5,
Cyb5r3, Cyc1, Cyp1b1, Cyp2u1, Cyth1, Cytip, Cyth4, Dad1, Dapk3, Dbnl, Dcaf15, Dcaf7, Dcaf8, Dctn1, Dctn4, Ddit3, Ddr1, Ddx17, Ddx23, Ddx47, Ddx52, Ddx56, Dennd2c, Dennd3, Dennd5b, Dgat1,
Dgke, Dgkz, Dhrs11, Dhrs13, Dhrs2, Dhrs7, Dhrs7b, Dhx33, Dhx40, Dio3, Dip2b, Diras1, Diras2, Dlg2, Dlg4, Dlgap1, Dlgap4, Dnajb12, Dnajb5, Dnajc15, Dnajc18, Dnajc28, Dnase1l2, Dnd1, Dnm3,
Dnmt3b, Dnttip1, Dock9, Dok3, Gpt, Dpf2, Dph1, Dqx1, Dr1, Dram1, Dscc1, Dstn, Dtnb, Dusp12, Dvl2, Dync1li1, Dynll1, Ebag9, Ece2, Ecel1, Echdc3, Edc4, Eed, Eef1d, Eef2,
Eef2k, Eeig1, Eepd1, Efhd1, Ehbp1l1, Eid3, Eif1ad, Eif3a, Eif3d, Eif3h, Eif3l, Eif4a1, Eif4e2, Eif4ebp1, Elac2, Elmo1, Elmo2, Elmod3, Emid1, Endog, Enkur, Enpp3, Enpp4, Enthd1, Entpd1,
Eny2, Epcam, Epha2, Epn2, Eps8l1, Eral1, Erbb2, Erbb3, Ercc8, Ergic1, Ergic3, Erp44, Esco1, Esr1, Esr2, Esrrb, Esyt2, Etaa1, Ets2, Evi2a, Evi2b, Evi5, Ewsr1, Exd2, Exoc6,
Exosc4, Exosc7, Extl1, Eya2, F2rl3, F5, Fa2h, Fads2, Fads3, Fam107b, Fam117a, Fam151a, Fam167a, Fam167b, Fam174a, Fam3c, Fam43a, Fam53a, Fanca, Fancd2, Fancg, Fancl, Far1, Fau, Fbll1,
Fbp2, Fbxl5, Fbxl6, Fbxo11, Fbxo27, Fbxo32, Fbxo34, Fbxo4, Fbxo5, Fbxw10, Fbxw11, Fcamr, Fcer1g, Fcrl5, Fcrla, Fcrlb, Fgl2, Fibcd1, Filip1l, Fkbp11, Fkbp2, Flcn, Flywch2, Fmnl1, Fndc1,
Fndc5, Fndc7, Fndc8, Fnip2, Fosl1, Foxd3, Foxh1, Foxl1, Foxred1, Foxred2, Fpgs, Frat1, Fsip1, Fstl3, Fuca1, Fxr2, Fxyd2, Fyn, Fyttd1, G0s2, Gab2, Gadd45b, Galnt5, Galnt6, Gamt,
Gapvd1, Gas2l2, Gcc2, Gcgr, Gchfr, Gcnt1, Gdf11, Gdf15, Gdi2, Gfra4, Ggnbp2, Ggt6, Ghdc, Gipc3, Git1, Gja10, Gjc3, Glcci1, Gle1, Glis2, Gls2, Gltp, Gna11, Gnai2, Gnai3,
Gne, Gnpda1, Gnrh1, Golt1a, Gon4l, Gosr1, Gp5, Gpbar1, Gpm6b, Gpnmb, Gpr137, Gpr161, Gpr179, Gpr84, Gprc5a, Gprc5c, Gps2, Gpx4, Gramd4, Grap, Grb7, Grhl3, Grhpr, Grin3b, Grm4,
Gss, Gstk1, Gtf2b, Gtf3c2, Gtpbp1, Gtpbp4, Gzmm, Hapln2, Hbs1l, Hdac10, Hemgn, Hepacam2, Hes1, Hes5, Hes7, Hexim2, Hhat, Hhex, Hic1, Higd1a, Higd1b, Hira, Hivep2, Hk1, Hkdc1,
Hlx, Hmgxb3, Hmx3, Hnf1a, Hnf1b, Hnrnpab, Cpd, Hormad1, Hoxa9, Hsd17b3, Hspa12b, Hspb9, Htr2b, Hus1, Hyal2, Hyou1, Icam2, Id2, Idi1, Ifi211, Ifi27, Ifit3, Ifng, Ifrd2, Ift20,
Ift54, Ift70b, Igdcc3, Igf2bp1, Igfl3, Ikzf1, Il10ra, Il15, Il17b, Il20, Ildr2, Impact, Impdh1, Inpp4a, Ints2, Ints8, Ip6k1, Ipcef1, Iqcc, Iqub, Irak3, Irf1, Irf4, Irgq, Itga5,
Itgb7, Itln1, Itm2c, Itpkb, Itsn1, Ivns1abp, Jak2, Jmjd6, Jph1, Kank3, Kbtbd11, Kcnab3, Kcng3, Kcnh3, Elk3, Kcnj10, Kcnj5, Kcnk10, Kcnk4, Kcnk6, Kcnk7, Kcnmb1, Kcnmb4, Kcnq4, Kcnq5,
Kctd11, Kctd20, Kdelr2, Kdm2a, Kdm3a, Kdm6b, Kif3c, Kif5b, Kif9, Sco1, Klf10, Klf6, Klhdc1, Klhdc8a, Klhdc9, Klhl12, Klhl23, Kng1, Krr1, Krt26, Krt80, Kynu, L3mbtl2, Lag3, Lamc1, Lamp1,
Larp4, Larp4b, Lats2, Lcn6, Lcp2, Ldlrad2, Lefty2, Lemd2, Letm2, Lgals7, Lgals9, Lgmn, Lhx1, Lig3, Lime1, Lims1, Lingo3, Lmbr1l, Lmf2, Lonp1, Lpar3, Lrp1, Lrp4, Lrrc15, Lrrc2,
Lrrc3, Lrrc3b, Lrtm1, Lsg1, Lsm12, Ltc4s, Ly6d, Ly6e, Ly6g5c, Ly6k, Lypd2, Lypd3, Lypla1, Lyst, Maea, Maff, Bap1, Malt1, Map2k2, Map3k12, Map3k3, Map3k8, Gck, Map4k2, Mapk11, Mapk7,
Mapk8ip2, Ebf3, Marveld1, Masp2, Matk, Matn3, Matr3, Mbd6, Mcat, Mctp1, Mdh1, Mdm2, Med11, Med13, Med24, Med30, Med31, Med4, Med6, Mef2d, Meig1, Mettl1, Mfap5, Mfng, Mgrn1,
Mib1, Mical3, Micall1, Minpp1, Mip, Mks1, Mlana, Mllt10, Mlst8, Mmd2, Mmp11, Mmp12, Mmp28, Mnt, Mpz, Mpzl1, Mrm1, Mrpl15, Mrpl28, Mrpl45, Mrpl55, Mrps18a, Mrps23, Mrps26, Ms4a1,
Ms4a10, Msh2, Msmp, Msrb2, Psap, Mtdh, Mthfd1l, Mtif2, Mtif3, Mtmr11, Mtmr3, Mtmr4, Mtrf1l, Mttp, Muc1, Muc20, Muc4, Mxd1, Mxd3, Myadm, Myb, Mybbp1a, Myg1, Myh7, Myh9,
Myl6, Myl6b, Myo1a, Myo1e, Myo1g, Myom3, Naa15, Naa25, Naa30, Naglu, Nags, Nap1l1, Nat9, Nbn, Ncan, Ncf4, Nckap5l, Ncr1, Ndst1, Ndst3, Ndufa6, Ndufa7, Ndufs8, Nefl, Nek6,
Nek7, Neu2, Neurl4, Nf2, Nfkb2, Nfyb, Nfyc, Ngef, Nhej1, Nherf1, Nherf4, Nhlh1, Ninj1, Nipal1, Nipbl, Nipsnap1, Nkx2-3, Nlk, Nlrp3, Nlrx1, Nmt2, Nob1, Nod1, Nol12, Myc,
Nol7, Nostrin, Npc1, Nploc4, Npm1, Cnp, Nprl2, Nqo2, Nr1d1, Nr1h3, Nr3c1, Nr4a1, Nr4a3, Sf1, Nras, Nrgn, Nrip2, Nrxn2, Nsd1, Nsf, Nsg1, Nsun3, Nt5c, Ntan1, Nthl1,
Nucks1, Nudcd3, Nudt8, Nufip2, Nup107, Nup155, Nvl, Nwd1, Nxf1, Nxn, Ogdh, Ogg1, Olfm1, Oprl1, Osbp, Osbpl1a, Osm, Ostf1, Otub2, Otud3, Ovca2, P2rx4, Pacs1, Pacsin2, Pak1ip1,
Palld, Palm, Papolg, Pag1, Paqr6, Parp10, Parvb, Parvg, Patz1, Pax5, Pbx2, Pbx3, Pcbp2, Pcdhgc3, Pcdhgc4, Pcf11, Pcgf5, Pcgf6, Pck1, Pcmtd1, Pcsk1, Pde1b, Pde4c, Pde6c, Pdgfa,
Pdhb, Pdia2, Pdlim7, Pdpk1, Pdxp, Pecam1, Peli1, Per1, Pes1, Pex13, Pex19, Pex7, Pfas, Pfdn2, Pfdn5, Pfkl, Pfkm, Pfkp, Pfn1, Pgam1, Pgam2, Pgap1, Pgd, Ggt1, Pgm1,
Pgpep1l, Phactr1, Phf1, Phf12, Phf19, Phf23, Phf7, Phlda1, Pias3, Picalm, Pick1, Pigl, Pigx, Pik3cd, Pik3cg, Pik3ip1, Pik3r5, Pik3r6, Pim3, Pip5kl1, Pirb, Pitpna, Pitrm1, Pkdcc, Pkmyt1,
Pkn3, Pknox2, Pla2g10, Pla2g1b, Pla2g6, Plb1, Plcb3, Plcl2, Plek, Plek2, Plekhf2, Plekhg1, Plekhg6, Plekhh1, Plscr3, Plxdc2, Pm20d1, Pmm2, Pnpla5, Pnpla6, Pnpo, Pole2, Polh, Poll, Poln,
Polr1a, Rpa2, Polr2d, Polr2e, Polr2g, Polr3h, Pon2, Pou5f1, Ppia, Ppil4, Ppil6, Ppm1d, Ppm1e, Ppm1l, Ppp1r2, Ppp1r7, Ppp2ca, Ppp2r5b, Ppp4c, Ppwd1, Prdm4, Prdx6, Prkaa2, Prkag1, Prkcz,
Prpsap2, Prr13, Prr5, Prrg4, Prrx1, Prss23, Prss41, Prtn3, Psmb6, Psmc3ip, Psmd5, Psme4, Psph, Ptgds, Ptges3, Ptgis, Pth1r, Ptk2, Ptpn11, Ptprj, Pttg1, Purb, Pus1, Pus7l, Pvalb,
Tns1, Qrfpr, Rab11b, Rab14, Rab17, Rab18, Rab26, Rab33b, Rab34, Rab36, Rab37, Rab3gap2, Rab4a, Rabggta, Rad21, Rapgef3, Rasa3, Rasd1, Rasgef1c, Rasl10a, Rassf3, Raver1, Raver2, Rbbp8, Rbm14,
Rbm33, Rbm43, Rbm4b, Rbms2, Rbmxl2, Rbx1, Rcc2, Rce1, Rdh10, Pan2, Rel, Rela, Ret, Rexo1, Rffl, Rftn1, Rfx1, Rgma, Rgs1, Rgs19, Rhbdd3, Rhebl1, Rhot2, Rimbp3, Rims2,
Ripk1, Rnaseh1, Rnaseh2c, Rnasek, Rnf135, Rnf139, Rnf17, Rnf20, Rnf25, Rnf43, Rnf44, Sag, Rnft1, Robo3, Rock1, Rpf2, Rpia, Rpl23, Rpl29, Rpl30, Rpl36, Rpl36al, Rpl7, Rpl8, Rplp1,
Rpp38, Rprd1b, Rprml, Rps15, Rps19bp1, Rps27a, Rpusd1, Rrp7a, Rspo4, Rsrc2, Rsu1, Rtkn, Rtn3, Rtn4, Rtn4rl1, Rufy2, Rundc1, Ryk, S100a1, S100a8, S1pr2, S1pr4, Sac3d1, Sack1f, Samm50,
Sap30l, Sart1, Sash1, Sbno2, Scamp4, Scarb1, Scin, Scnm1, Sco2, Scpep1, Scrib, Sctr, Sdcbp, Sdf2, Sec61g, Sema4a, Sema5a, Sema7a, Senp2, Sla, Serpinb2, Serpinc1, Serping1, Sesn2, Set,
Setd7, Sf3b4, Sfi1, Sgcg, Sgms2, Sgpp2, Sh2b2, Sh2d3c, Sh2d7, Sh3bp1, Sh3bp5l, Sharpin, Shc3, Shc4, Shd, Shisa5, Shpk, Sipa1l1, Siral2, Sit1, Skp2, Slain1, Slamf7, Slc10a6, Slc11a2,
Slc12a7, Slc16a13, Slc16a3, Slc16a4, Slc1a2, Slc1a4, Slc22a15, Slc22a17, Slc23a2, Slc25a10, Slc25a17, Slc25a19, Slc25a32, Slc25a38, Slc25a45, Slc29a2, Slc2a8, Slc30a7, Slc34a1, Slc35a3, Slc35e3, Slc35e4, Slc36a2, Slc36a3, Slc38a1,
Slc38a2, Slc39a5, Slc43a1, Slc44a3, Slc46a2, Slc4a1, Slc4a8, Slc4a9, Slc61a1, Slc6a4, Slc75a1, Slc7a6, Slc9a1, Slc9a8, Slco3a1, Slfn5, Slit3, Smarca2, Smarcb1, Smarcc2, Smarcd2, Smcr8, Smg1, Smpd2, Smug1,
Snn, Snrnp25, Snrnp27, Snrpc, Snrpd1, Snrpe, Sntb1, Snx15, Snx29, Snx30, Snx32, Snx9, Soat2, Socs3, Son, Xdh, Sos2, Sp1, Spag1, Spag4, Spag7, Spag9, Spata7, Spg7, Spns2,
Spns3, Spred2, Spry4, Spryd3, Spsb1, Srcin1, Srd5a2, Srebf1, Srebf2, Srp68, Srpk1, Ssb, Ssh2, Ssr1, Ssr2, Sstr5, St13, St6gal1, Stambpl1, Stat1, Stat4, Stat6, Steap4, Stk10, Stk11,
Stk36, Stmn1, Stox1, Stra8, Stub1, Stx8, Stxbp2, Sumo2, Sumo3, Sun2, Suox, Supt4a, Sync, Syt13, Syt14, Sytl1, Syvn1, Taar9, Taf15, Taf1b, Taf2, Taf5, Tagap, Tagln2, Taok1,
Tarm1, Tatdn3, Tax1bp3, Tbc1d22a, Tbl3, Tbrg4, Tbxa2r, Tcea1, Tchp, Tcirg1, Tcof1, Tcp11, Tdrd9, Tead3, Tef, Tet1, Tex2, Tgfbi, Tgoln2, Thg1l, Thoc1, Thoc5, Thop1, Thra, Timeless,
Timm22, Tk1, Tlcd2, Tm7sf2, Tmbim6, Tmc6, Tmcc3, Tmem106a, Tmem106c, Tmem107, Tmem115, Tmem119, Tmem14c, Tmem150a, Tmem168, Tmem17, Tmem218, Tmem220, Tmem64, Tmem65, Tmem88, Tmem97, Tmx2, Tnfrsf13c, Tnfrsf17,
Tnfsf4, Tnip1, Tnn, Tnnc2, Tnnt1, Tnpo3, Tns4, Tnxb, Tob2, Top1mt, Tpcn1, Tpsb2, Traf2, Traf7, Tram1, Trappc10, Trappc4, Trappc9, Trex2, Trim41, Trim50, Trim62, Trim63, Trim8, Triobp,
Trmt11, Trnt1, Troap, Trpc4ap, Trps1, Trpv2, Tsc22d2, Tsfm, Tspan31, Tsr1, Tst, Ttc19, Ttc33, Ttll1, Ttll11, Tuba1a, Tuba1b, Tuba1c, Tubb2a, Tubd1, Tug1, Txn2, Txnip, Tyw2, Ubb,
Ube2b, Ube2d1, Ube2e2, Ube2n, Ube2o, Ublcp1, Ubxn1, Ufc1, Ugp2, Ugt1a1, Uhrf1, Uimc1, Ulk3, Unc13b, Unc45b, Unc50, Unc93a, Unc93b1, Unk, Upk2, Uqcrfs1, Usf1, Usp14, Usp17lc, Usp21,
Usp22, Usp24, Usp39, Usp49, Usp5, Usp6nl, Utp6, Uts2r, Vamp4, Vamp8, Vangl2, Vars2, Vasn, Vegfb, Vmo1, Vps13a, Vps25, Vps26a, Vps28, Vps41, Vps53, Vtn, Wac, Wbp11, Wbp2,
Wdr11, Wdr18, Wdr37, Wdr55, Wdr82, Wdtc1, Wfdc8, Wipf2, Xirp1, Xpo1, Xtbd1, Ybx2, Yif1a, Ythdf2, Ywhae, Zbtb2, Zbtb40, Zbtb8os, Zc3h14, Zc3h3, Zc3h6, Zc3h7b, Zcchc2, Zdhhc22, Zfat,
Zfp3, Zfp41, Zfp82, Zfp91, Zfr2, Zhx1, Zhx2, Zmiz2, Zmynd11, Zmynd15, Znhit3, Znrf3, Zp1, Zp3, Zpbp, Sp2, Zzef1

Gene list: PU.1 20513432 ChIP-Seq Bcells Mouse
Study: PMID:20513432
